Organism: Xenopus laevis
Source: Alliance of Genome Resources disease annotations
Evidence codes: IEA electronic annotation

Associated genes (2):
- rps23.L (ribosomal protein S23 L homeolog): implicated via orthology, IEA based on RPS23 (Hsa)
- rps23.S (ribosomal protein S23 S homeolog): implicated via orthology, IEA based on RPS23 (Hsa)

Disease: brachycephaly, trichomegaly, and developmental delay
A syndrome characterized by brachycephaly, trichomegaly, and developmental delay, without anemia, that has material basis in heterozygous mutation in the RPS23 gene on chromosome 5q14.
Identifier: DOID:0070415
Synonyms: BTDD; Macinnes syndrome; MCINS
Parent terms: is a autosomal dominant disease; is a intellectual disability; is a syndrome; is a craniosynostosis; is a hair disease; is a Facies; is a Developmental Disabilities
